# all-trans-retinyl-palmitate hydrolase, 11-cis retinol forming activity

Organism: Bos taurus
Source: Gene Ontology annotations
Aspect: molecular function
Evidence codes: IEA electronic annotation; ISS sequence or structural similarity

Catalysis of the reaction: H2O + all-trans-retinyl palmitate = 11-cis-retinol + H+ + palmitate.

Genes annotated directly (1):
- RPE65 (retinoid isomerohydrolase RPE65): enables, ISS; IEA

Identifier: GO:0052884
Parent terms: is a retinyl-palmitate esterase activity
